Organism: Homo sapiens
Source: Harmonizome dataset HPO Gene-Disease Associations
Set type: phenotype
Association: gene-phenotype associations by mapping disease genes to disease phenotypes
Measurement: association by data aggregation

Genes (35):
- SALL4 (spalt like transcription factor 4)
- B3GALT6 (beta-1,3-galactosyltransferase 6)
- FGF16 (fibroblast growth factor 16)
- COL11A2 (collagen type XI alpha 2 chain)
- FLNA (filamin A)
- FLNB (filamin B)
- EVC (EvC ciliary complex subunit 1)
- ROR2 (ROR family WNT receptor 2)
- POR (cytochrome p450 oxidoreductase)
- TFAP2B (transcription factor AP-2 beta)
- BMPR1B (bone morphogenetic protein receptor type 1B)
- HOXD13 (homeobox D13)
- FGF9 (fibroblast growth factor 9)
- SMOC1 (SPARC related modular calcium binding 1)
- PITX1 (paired like homeodomain 1)
- COL2A1 (collagen type II alpha 1 chain)
- LRP4 (LDL receptor related protein 4)
- FGFR2 (fibroblast growth factor receptor 2)
- ATP7A (ATPase copper transporting alpha)
- ESCO2 (establishment of sister chromatid cohesion N-acetyltransferase 2)
- FNBP4 (formin binding protein 4)
- GDF5 (growth differentiation factor 5)
- PTDSS1 (phosphatidylserine synthase 1)
- HOXA13 (homeobox A13)
- RECQL4 (RecQ like helicase 4)
- IHH (Indian hedgehog signaling molecule)
- FGFR3 (fibroblast growth factor receptor 3)
- EVC2 (EvC ciliary complex subunit 2)
- SLCO5A1 (solute carrier organic anion transporter family member 5A1)
- CHSY1 (chondroitin sulfate synthase 1)
- RBM8A (RNA binding motif protein 8A)
- PAX3 (paired box 3)
- NOG (noggin)
- FBLN1 (fibulin 1)
- SULF1 (sulfatase 1)

Set: synostosis involving bones of the hand
An abnormal union between bones or parts of bones of the hand. (Human Phenotype Ontology, HP_0004278)
Link: http://compbio.charite.de/hpoweb/showterm?id=HP:0004278
